microRNA set: Glycogen metabolism
Species: Homo sapiens
Database: miEAA, miRPathDB Reactome mature

microRNAs (5):
hsa-miR-615-3p hsa-miR-6716-5p hsa-miR-653-5p hsa-let-7b-5p hsa-miR-6730-5p
